Organism: Gallus gallus
Source: miEAA, miRBase Seed family mature

microRNAs (1):
gga-miR-12292-5p

microRNA set: CUGUGAG
